Bursa_of_Fabricius
Homo sapiens, Enrichr library Jensen TISSUES

Set type: genes or proteins expressed in a tissue or cell type
Resource: http://tissues.jensenlab.org/

Genes (9):
- TXNRD3 (thioredoxin reductase 3)
- JCHAIN (joining chain of multimeric IgA and IgM)
- DEFB108B (defensin beta 108B)
- SNORD28 (small nucleolar RNA, C/D box 28)
- LYRM4 (LYR motif containing 4)
- EHD2 (EH domain containing 2)
- LY6G5B (lymphocyte antigen 6 family member G5B)
- MAGIX (MAGI family member, X-linked)
- RP9 (RP9 pre-mRNA splicing factor)
